Glioma (part 1 of 2)
Homo sapiens, miEAA, KEGG mature

microRNAs (1706):
hsa-let-7a-2-3p, hsa-let-7a-3p, hsa-let-7a-5p, hsa-let-7b-3p, hsa-let-7b-5p, hsa-let-7c-3p, hsa-let-7c-5p, hsa-let-7d-5p, hsa-let-7e-5p, hsa-let-7f-1-3p, hsa-let-7f-2-3p, hsa-let-7f-5p, hsa-let-7g-3p, hsa-let-7g-5p, hsa-let-7i-5p, hsa-miR-1-3p, hsa-miR-1-5p, hsa-miR-100-3p, hsa-miR-100-5p, hsa-miR-101-3p, hsa-miR-103a-2-5p, hsa-miR-103a-3p, hsa-miR-103b, hsa-miR-105-5p, hsa-miR-106a-3p,
hsa-miR-106a-5p, hsa-miR-106b-3p, hsa-miR-106b-5p, hsa-miR-107, hsa-miR-10a-3p, hsa-miR-10a-5p, hsa-miR-10b-3p, hsa-miR-10b-5p, hsa-miR-1178-3p, hsa-miR-1178-5p, hsa-miR-1179, hsa-miR-1182, hsa-miR-1185-1-3p, hsa-miR-1185-2-3p, hsa-miR-1193, hsa-miR-1197, hsa-miR-1199-3p, hsa-miR-1200, hsa-miR-1202, hsa-miR-1206, hsa-miR-1207-3p, hsa-miR-1207-5p, hsa-miR-1208, hsa-miR-122-5p, hsa-miR-1224-3p,
hsa-miR-1225-3p, hsa-miR-1226-3p, hsa-miR-1227-3p, hsa-miR-1228-3p, hsa-miR-1228-5p, hsa-miR-1229-3p, hsa-miR-122b-3p, hsa-miR-1233-3p, hsa-miR-1233-5p, hsa-miR-1234-3p, hsa-miR-1236-3p, hsa-miR-1237-5p, hsa-miR-124-3p, hsa-miR-124-5p, hsa-miR-1243, hsa-miR-1244, hsa-miR-1245b-3p, hsa-miR-1245b-5p, hsa-miR-1246, hsa-miR-1247-3p, hsa-miR-1248, hsa-miR-1249-3p, hsa-miR-1249-5p, hsa-miR-1250-3p, hsa-miR-1251-3p,
hsa-miR-1252-5p, hsa-miR-1253, hsa-miR-1255a, hsa-miR-1255b-5p, hsa-miR-1257, hsa-miR-1258, hsa-miR-125a-3p, hsa-miR-125a-5p, hsa-miR-125b-1-3p, hsa-miR-125b-2-3p, hsa-miR-125b-5p, hsa-miR-126-3p, hsa-miR-1260a, hsa-miR-1260b, hsa-miR-1261, hsa-miR-1264, hsa-miR-1266-3p, hsa-miR-1266-5p, hsa-miR-1267, hsa-miR-1268a, hsa-miR-1268b, hsa-miR-127-5p, hsa-miR-1270, hsa-miR-1271-5p, hsa-miR-1272,
hsa-miR-1273h-5p, hsa-miR-1275, hsa-miR-1276, hsa-miR-1277-5p, hsa-miR-1278, hsa-miR-1279, hsa-miR-128-1-5p, hsa-miR-128-3p, hsa-miR-1281, hsa-miR-1285-3p, hsa-miR-1285-5p, hsa-miR-1287-5p, hsa-miR-1288-3p, hsa-miR-1288-5p, hsa-miR-129-2-3p, hsa-miR-129-5p, hsa-miR-1290, hsa-miR-1293, hsa-miR-1294, hsa-miR-1295b-5p, hsa-miR-1296-3p, hsa-miR-1296-5p, hsa-miR-1297, hsa-miR-1298-5p, hsa-miR-1299,
hsa-miR-1303, hsa-miR-1304-5p, hsa-miR-1305, hsa-miR-1306-3p, hsa-miR-1307-3p, hsa-miR-130a-3p, hsa-miR-130a-5p, hsa-miR-130b-3p, hsa-miR-130b-5p, hsa-miR-132-3p, hsa-miR-1322, hsa-miR-1324, hsa-miR-133a-3p, hsa-miR-133a-5p, hsa-miR-133b, hsa-miR-134-3p, hsa-miR-134-5p, hsa-miR-1343-3p, hsa-miR-1343-5p, hsa-miR-135a-5p, hsa-miR-135b-3p, hsa-miR-137-3p, hsa-miR-138-5p, hsa-miR-139-3p, hsa-miR-139-5p,
hsa-miR-140-3p, hsa-miR-140-5p, hsa-miR-141-3p, hsa-miR-142-3p, hsa-miR-142-5p, hsa-miR-143-3p, hsa-miR-143-5p, hsa-miR-144-3p, hsa-miR-145-3p, hsa-miR-145-5p, hsa-miR-1468-3p, hsa-miR-146a-5p, hsa-miR-146b-3p, hsa-miR-146b-5p, hsa-miR-1470, hsa-miR-1471, hsa-miR-147a, hsa-miR-148a-3p, hsa-miR-148a-5p, hsa-miR-148b-3p, hsa-miR-149-3p, hsa-miR-149-5p, hsa-miR-150-3p, hsa-miR-150-5p, hsa-miR-151a-5p,
hsa-miR-151b, hsa-miR-152-3p, hsa-miR-153-3p, hsa-miR-1537-5p, hsa-miR-1539, hsa-miR-154-3p, hsa-miR-155-3p, hsa-miR-155-5p, hsa-miR-15a-5p, hsa-miR-15b-3p, hsa-miR-15b-5p, hsa-miR-16-1-3p, hsa-miR-16-5p, hsa-miR-17-3p, hsa-miR-17-5p, hsa-miR-181a-2-3p, hsa-miR-181a-5p, hsa-miR-181b-2-3p, hsa-miR-181b-3p, hsa-miR-181b-5p, hsa-miR-181c-5p, hsa-miR-181d-5p, hsa-miR-182-5p, hsa-miR-1825, hsa-miR-1827,
hsa-miR-183-3p, hsa-miR-183-5p, hsa-miR-184, hsa-miR-185-3p, hsa-miR-185-5p, hsa-miR-186-5p, hsa-miR-187-5p, hsa-miR-188-3p, hsa-miR-188-5p, hsa-miR-18a-3p, hsa-miR-18a-5p, hsa-miR-18b-3p, hsa-miR-18b-5p, hsa-miR-1908-3p, hsa-miR-1908-5p, hsa-miR-1909-3p, hsa-miR-190a-3p, hsa-miR-190a-5p, hsa-miR-190b-5p, hsa-miR-191-5p, hsa-miR-1910-3p, hsa-miR-1911-3p, hsa-miR-1911-5p, hsa-miR-1912-3p, hsa-miR-1913,
hsa-miR-1914-3p, hsa-miR-1915-5p, hsa-miR-192-3p, hsa-miR-192-5p, hsa-miR-193a-3p, hsa-miR-193a-5p, hsa-miR-193b-3p, hsa-miR-193b-5p, hsa-miR-194-3p, hsa-miR-194-5p, hsa-miR-195-3p, hsa-miR-195-5p, hsa-miR-196a-3p, hsa-miR-196a-5p, hsa-miR-196b-3p, hsa-miR-196b-5p, hsa-miR-197-3p, hsa-miR-1972, hsa-miR-1976, hsa-miR-198, hsa-miR-199a-3p, hsa-miR-199a-5p, hsa-miR-199b-3p, hsa-miR-199b-5p, hsa-miR-19a-3p,
hsa-miR-19a-5p, hsa-miR-19b-1-5p, hsa-miR-19b-2-5p, hsa-miR-19b-3p, hsa-miR-200a-3p, hsa-miR-200a-5p, hsa-miR-200b-3p, hsa-miR-200c-3p, hsa-miR-200c-5p, hsa-miR-202-3p, hsa-miR-203a-3p, hsa-miR-203a-5p, hsa-miR-203b-3p, hsa-miR-204-3p, hsa-miR-204-5p, hsa-miR-205-3p, hsa-miR-205-5p, hsa-miR-2052, hsa-miR-2054, hsa-miR-206, hsa-miR-208a-3p, hsa-miR-208b-3p, hsa-miR-20a-3p, hsa-miR-20a-5p, hsa-miR-20b-3p,
hsa-miR-20b-5p, hsa-miR-21-3p, hsa-miR-21-5p, hsa-miR-210-3p, hsa-miR-211-3p, hsa-miR-211-5p, hsa-miR-2110, hsa-miR-2113, hsa-miR-2115-5p, hsa-miR-2116-3p, hsa-miR-2117, hsa-miR-212-3p, hsa-miR-214-3p, hsa-miR-214-5p, hsa-miR-215-5p, hsa-miR-216a-3p, hsa-miR-216a-5p, hsa-miR-216b-3p, hsa-miR-216b-5p, hsa-miR-217-5p, hsa-miR-218-1-3p, hsa-miR-218-5p, hsa-miR-219a-2-3p, hsa-miR-219a-5p, hsa-miR-219b-3p,
hsa-miR-22-3p, hsa-miR-221-3p, hsa-miR-221-5p, hsa-miR-222-3p, hsa-miR-222-5p, hsa-miR-223-3p, hsa-miR-223-5p, hsa-miR-224-3p, hsa-miR-224-5p, hsa-miR-2276-3p, hsa-miR-2277-3p, hsa-miR-2278, hsa-miR-2355-3p, hsa-miR-2355-5p, hsa-miR-2392, hsa-miR-23a-3p, hsa-miR-23a-5p, hsa-miR-23b-3p, hsa-miR-23b-5p, hsa-miR-24-3p, hsa-miR-2467-3p, hsa-miR-2467-5p, hsa-miR-25-3p, hsa-miR-25-5p, hsa-miR-2681-5p,
hsa-miR-2682-3p, hsa-miR-2682-5p, hsa-miR-26a-1-3p, hsa-miR-26a-2-3p, hsa-miR-26a-5p, hsa-miR-26b-5p, hsa-miR-27a-3p, hsa-miR-27a-5p, hsa-miR-27b-3p, hsa-miR-28-3p, hsa-miR-28-5p, hsa-miR-2861, hsa-miR-296-3p, hsa-miR-297, hsa-miR-298, hsa-miR-299-3p, hsa-miR-299-5p, hsa-miR-29a-3p, hsa-miR-29a-5p, hsa-miR-29b-1-5p, hsa-miR-29b-3p, hsa-miR-29c-3p, hsa-miR-300, hsa-miR-301a-3p, hsa-miR-301a-5p,
hsa-miR-301b-3p, hsa-miR-301b-5p, hsa-miR-302a-3p, hsa-miR-302a-5p, hsa-miR-302b-3p, hsa-miR-302b-5p, hsa-miR-302c-3p, hsa-miR-302c-5p, hsa-miR-302d-3p, hsa-miR-302d-5p, hsa-miR-302e, hsa-miR-302f, hsa-miR-3064-3p, hsa-miR-3065-5p, hsa-miR-30a-3p, hsa-miR-30a-5p, hsa-miR-30b-3p, hsa-miR-30b-5p, hsa-miR-30c-1-3p, hsa-miR-30c-2-3p, hsa-miR-30c-5p, hsa-miR-30d-3p, hsa-miR-30d-5p, hsa-miR-30e-3p, hsa-miR-30e-5p,
hsa-miR-31-3p, hsa-miR-31-5p, hsa-miR-3117-5p, hsa-miR-3119, hsa-miR-3120-3p, hsa-miR-3122, hsa-miR-3123, hsa-miR-3124-3p, hsa-miR-3125, hsa-miR-3126-5p, hsa-miR-3127-3p, hsa-miR-3128, hsa-miR-3129-5p, hsa-miR-3130-5p, hsa-miR-3134, hsa-miR-3135a, hsa-miR-3135b, hsa-miR-3136-3p, hsa-miR-3136-5p, hsa-miR-3137, hsa-miR-3138, hsa-miR-3139, hsa-miR-3140-5p, hsa-miR-3142, hsa-miR-3143,
hsa-miR-3144-3p, hsa-miR-3145-5p, hsa-miR-3147, hsa-miR-3148, hsa-miR-3150a-3p, hsa-miR-3150b-3p, hsa-miR-3152-3p, hsa-miR-3153, hsa-miR-3155a, hsa-miR-3155b, hsa-miR-3156-3p, hsa-miR-3156-5p, hsa-miR-3157-3p, hsa-miR-3157-5p, hsa-miR-3158-5p, hsa-miR-3159, hsa-miR-3160-3p, hsa-miR-3160-5p, hsa-miR-3163, hsa-miR-3165, hsa-miR-3167, hsa-miR-3169, hsa-miR-3170, hsa-miR-3173-3p, hsa-miR-3175,
hsa-miR-3179, hsa-miR-3180, hsa-miR-3180-3p, hsa-miR-3180-5p, hsa-miR-3183, hsa-miR-3184-5p, hsa-miR-3185, hsa-miR-3187-5p, hsa-miR-3188, hsa-miR-3189-5p, hsa-miR-3190-3p, hsa-miR-3190-5p, hsa-miR-3191-5p, hsa-miR-3192-5p, hsa-miR-3193, hsa-miR-3194-3p, hsa-miR-3194-5p, hsa-miR-3196, hsa-miR-3197, hsa-miR-32-3p, hsa-miR-32-5p, hsa-miR-3200-5p, hsa-miR-3201, hsa-miR-3202, hsa-miR-320a-3p,
hsa-miR-320b, hsa-miR-323a-3p, hsa-miR-323a-5p, hsa-miR-323b-3p, hsa-miR-324-3p, hsa-miR-324-5p, hsa-miR-326, hsa-miR-328-5p, hsa-miR-329-3p, hsa-miR-329-5p, hsa-miR-330-3p, hsa-miR-330-5p, hsa-miR-331-3p, hsa-miR-331-5p, hsa-miR-335-3p, hsa-miR-335-5p, hsa-miR-338-3p, hsa-miR-339-5p, hsa-miR-33a-3p, hsa-miR-33a-5p, hsa-miR-340-5p, hsa-miR-342-3p, hsa-miR-342-5p, hsa-miR-345-5p, hsa-miR-346,
hsa-miR-34a-3p, hsa-miR-34a-5p, hsa-miR-34b-3p, hsa-miR-34b-5p, hsa-miR-34c-5p, hsa-miR-3529-3p, hsa-miR-3605-5p, hsa-miR-3606-3p, hsa-miR-3606-5p, hsa-miR-3609, hsa-miR-361-3p, hsa-miR-361-5p, hsa-miR-3612, hsa-miR-3613-3p, hsa-miR-3613-5p, hsa-miR-3614-3p, hsa-miR-3614-5p, hsa-miR-3616-3p, hsa-miR-3616-5p, hsa-miR-3617-3p, hsa-miR-3617-5p, hsa-miR-3619-3p, hsa-miR-3619-5p, hsa-miR-362-3p, hsa-miR-3620-3p,
hsa-miR-3622a-3p, hsa-miR-3622b-3p, hsa-miR-3622b-5p, hsa-miR-363-3p, hsa-miR-363-5p, hsa-miR-3646, hsa-miR-3648, hsa-miR-3649, hsa-miR-3650, hsa-miR-3652, hsa-miR-3657, hsa-miR-3658, hsa-miR-3659, hsa-miR-365a-3p, hsa-miR-365b-3p, hsa-miR-3662, hsa-miR-3663-3p, hsa-miR-3663-5p, hsa-miR-3664-5p, hsa-miR-3665, hsa-miR-3666, hsa-miR-3667-3p, hsa-miR-3668, hsa-miR-367-3p, hsa-miR-367-5p,
hsa-miR-3671, hsa-miR-3672, hsa-miR-3674, hsa-miR-3678-3p, hsa-miR-3678-5p, hsa-miR-3679-3p, hsa-miR-3680-3p, hsa-miR-3681-3p, hsa-miR-3682-5p, hsa-miR-3685, hsa-miR-3686, hsa-miR-3688-5p, hsa-miR-3689a-3p, hsa-miR-3689b-3p, hsa-miR-3689c, hsa-miR-3689d, hsa-miR-369-3p, hsa-miR-3690, hsa-miR-3692-3p, hsa-miR-3692-5p, hsa-miR-370-3p, hsa-miR-370-5p, hsa-miR-3714, hsa-miR-371a-5p, hsa-miR-371b-3p,
hsa-miR-371b-5p, hsa-miR-372-3p, hsa-miR-372-5p, hsa-miR-373-3p, hsa-miR-373-5p, hsa-miR-374a-3p, hsa-miR-374a-5p, hsa-miR-374b-5p, hsa-miR-374c-5p, hsa-miR-375-3p, hsa-miR-376a-3p, hsa-miR-376a-5p, hsa-miR-376b-3p, hsa-miR-376c-3p, hsa-miR-377-3p, hsa-miR-377-5p, hsa-miR-378a-3p, hsa-miR-378a-5p, hsa-miR-378b, hsa-miR-378c, hsa-miR-378d, hsa-miR-378e, hsa-miR-378f, hsa-miR-378h, hsa-miR-378i,
hsa-miR-378j, hsa-miR-380-5p, hsa-miR-381-3p, hsa-miR-382-3p, hsa-miR-382-5p, hsa-miR-383-5p, hsa-miR-384, hsa-miR-3907, hsa-miR-3909, hsa-miR-3910, hsa-miR-3911, hsa-miR-3912-5p, hsa-miR-3913-5p, hsa-miR-3915, hsa-miR-3916, hsa-miR-3919, hsa-miR-3922-5p, hsa-miR-3924, hsa-miR-3925-5p, hsa-miR-3926, hsa-miR-3927-3p, hsa-miR-3927-5p, hsa-miR-3928-3p, hsa-miR-3929, hsa-miR-3934-5p,
hsa-miR-3935, hsa-miR-3936, hsa-miR-3937, hsa-miR-3940-5p, hsa-miR-3941, hsa-miR-3972, hsa-miR-3973, hsa-miR-3975, hsa-miR-3976, hsa-miR-3978, hsa-miR-409-3p, hsa-miR-410-3p, hsa-miR-411-5p, hsa-miR-412-3p, hsa-miR-421, hsa-miR-422a, hsa-miR-423-3p, hsa-miR-423-5p, hsa-miR-424-5p, hsa-miR-425-3p, hsa-miR-425-5p, hsa-miR-4252, hsa-miR-4253, hsa-miR-4254, hsa-miR-4256,
hsa-miR-4257, hsa-miR-4260, hsa-miR-4261, hsa-miR-4265, hsa-miR-4266, hsa-miR-4267, hsa-miR-4268, hsa-miR-4269, hsa-miR-4270, hsa-miR-4271, hsa-miR-4272, hsa-miR-4273, hsa-miR-4276, hsa-miR-4277, hsa-miR-4279, hsa-miR-4280, hsa-miR-4281, hsa-miR-4282, hsa-miR-4283, hsa-miR-4284, hsa-miR-4286, hsa-miR-4287, hsa-miR-4289, hsa-miR-429, hsa-miR-4290,
hsa-miR-4291, hsa-miR-4292, hsa-miR-4295, hsa-miR-4296, hsa-miR-4297, hsa-miR-4299, hsa-miR-4300, hsa-miR-4301, hsa-miR-4302, hsa-miR-4304, hsa-miR-4306, hsa-miR-4307, hsa-miR-4308, hsa-miR-431-5p, hsa-miR-4310, hsa-miR-4311, hsa-miR-4314, hsa-miR-4316, hsa-miR-4317, hsa-miR-4318, hsa-miR-432-3p, hsa-miR-432-5p, hsa-miR-4322, hsa-miR-4324, hsa-miR-4325,
hsa-miR-4326, hsa-miR-4328, hsa-miR-4329, hsa-miR-433-3p, hsa-miR-433-5p, hsa-miR-4418, hsa-miR-4420, hsa-miR-4423-3p, hsa-miR-4423-5p, hsa-miR-4424, hsa-miR-4425, hsa-miR-4426, hsa-miR-4428, hsa-miR-4430, hsa-miR-4433a-3p, hsa-miR-4433a-5p, hsa-miR-4433b-3p, hsa-miR-4433b-5p, hsa-miR-4434, hsa-miR-4436a, hsa-miR-4436b-3p, hsa-miR-4438, hsa-miR-4439, hsa-miR-4441, hsa-miR-4446-3p,
hsa-miR-4447, hsa-miR-4450, hsa-miR-4451, hsa-miR-4452, hsa-miR-4453, hsa-miR-4455, hsa-miR-4456, hsa-miR-4458, hsa-miR-4464, hsa-miR-4465, hsa-miR-4467, hsa-miR-4468, hsa-miR-4469, hsa-miR-4470, hsa-miR-4472, hsa-miR-4476, hsa-miR-4478, hsa-miR-448, hsa-miR-4480, hsa-miR-4482-5p, hsa-miR-4483, hsa-miR-4486, hsa-miR-4487, hsa-miR-4488, hsa-miR-4490,
hsa-miR-4491, hsa-miR-4495, hsa-miR-4496, hsa-miR-449a, hsa-miR-449b-3p, hsa-miR-449b-5p, hsa-miR-449c-5p, hsa-miR-4500, hsa-miR-4504, hsa-miR-4505, hsa-miR-4506, hsa-miR-4507, hsa-miR-4508, hsa-miR-450a-1-3p, hsa-miR-450a-2-3p, hsa-miR-450b-3p, hsa-miR-450b-5p, hsa-miR-4510, hsa-miR-4511, hsa-miR-4514, hsa-miR-4516, hsa-miR-4517, hsa-miR-4518, hsa-miR-4519, hsa-miR-451a,
hsa-miR-451b, hsa-miR-452-5p, hsa-miR-4524a-3p, hsa-miR-4524a-5p, hsa-miR-4524b-3p, hsa-miR-4524b-5p, hsa-miR-4525, hsa-miR-4527, hsa-miR-4530, hsa-miR-4531, hsa-miR-4533, hsa-miR-4534, hsa-miR-4535, hsa-miR-4537, hsa-miR-4538, hsa-miR-4539, hsa-miR-454-3p, hsa-miR-454-5p, hsa-miR-455-3p, hsa-miR-455-5p, hsa-miR-4632-3p, hsa-miR-4632-5p, hsa-miR-4633-3p, hsa-miR-4635, hsa-miR-4638-3p,
hsa-miR-4638-5p, hsa-miR-4639-3p, hsa-miR-4639-5p, hsa-miR-4640-5p, hsa-miR-4641, hsa-miR-4642, hsa-miR-4643, hsa-miR-4644, hsa-miR-4645-3p, hsa-miR-4645-5p, hsa-miR-4646-3p, hsa-miR-4646-5p, hsa-miR-4647, hsa-miR-4648, hsa-miR-4649-3p, hsa-miR-4649-5p, hsa-miR-4650-3p, hsa-miR-4650-5p, hsa-miR-4651, hsa-miR-4653-3p, hsa-miR-4654, hsa-miR-4655-5p, hsa-miR-4657, hsa-miR-4658, hsa-miR-4659a-3p,
hsa-miR-4659b-3p, hsa-miR-466, hsa-miR-4660, hsa-miR-4662a-3p, hsa-miR-4662b, hsa-miR-4664-5p, hsa-miR-4665-5p, hsa-miR-4666a-3p, hsa-miR-4666a-5p, hsa-miR-4666b, hsa-miR-4667-3p, hsa-miR-4668-5p, hsa-miR-4669, hsa-miR-4670-3p, hsa-miR-4671-3p, hsa-miR-4672, hsa-miR-4673, hsa-miR-4675, hsa-miR-4676-5p, hsa-miR-4678, hsa-miR-4680-3p, hsa-miR-4680-5p, hsa-miR-4681, hsa-miR-4682, hsa-miR-4683,
hsa-miR-4685-3p, hsa-miR-4685-5p, hsa-miR-4686, hsa-miR-4688, hsa-miR-4689, hsa-miR-4690-3p, hsa-miR-4691-3p, hsa-miR-4691-5p, hsa-miR-4692, hsa-miR-4693-3p, hsa-miR-4693-5p, hsa-miR-4694-3p, hsa-miR-4695-3p, hsa-miR-4695-5p, hsa-miR-4696, hsa-miR-4697-3p, hsa-miR-4697-5p, hsa-miR-4698, hsa-miR-4699-3p, hsa-miR-4700-3p, hsa-miR-4701-5p, hsa-miR-4703-3p, hsa-miR-4704-5p, hsa-miR-4706, hsa-miR-4708-5p,
hsa-miR-4709-3p, hsa-miR-4710, hsa-miR-4711-3p, hsa-miR-4711-5p, hsa-miR-4713-5p, hsa-miR-4714-5p, hsa-miR-4715-3p, hsa-miR-4715-5p, hsa-miR-4716-3p, hsa-miR-4717-3p, hsa-miR-4717-5p, hsa-miR-4718, hsa-miR-4719, hsa-miR-4720-3p, hsa-miR-4720-5p, hsa-miR-4721, hsa-miR-4722-3p, hsa-miR-4722-5p, hsa-miR-4723-3p, hsa-miR-4723-5p, hsa-miR-4724-5p, hsa-miR-4725-3p, hsa-miR-4725-5p, hsa-miR-4726-5p, hsa-miR-4727-5p
